Organism: Homo sapiens
Source: Harmonizome dataset NURSA Protein Complexes
Set type: protein complex
Association: protein-protein complex associations by identification of protein in complex recovered using IP-MS
Measurement: protein complex by immuno-precipitation followed by mass spectrometry

Genes (113):
- LMNA (lamin A/C)
- PCBP2 (poly(rC) binding protein 2)
- EXOSC10 (exosome component 10)
- RCN1 (reticulocalbin 1)
- LRRC1 (leucine rich repeat containing 1)
- U2AF1 (U2 small nuclear RNA auxiliary factor 1)
- NOLC1 (nucleolar and coiled-body phosphoprotein 1)
- ACTG2 (actin gamma 2, smooth muscle)
- SSX2IP (SSX family member 2 interacting protein)
- RPS4Y1 (ribosomal protein S4 Y-linked 1)
- RPL8 (ribosomal protein L8)
- CBLL1 (Cbl proto-oncogene like 1)
- DDX3Y (DEAD-box helicase 3 Y-linked)
- RBBP4 (RB binding protein 4, chromatin remodeling factor)
- MTA2 (metastasis associated 1 family member 2)
- RHOA (ras homolog family member A)
- EIF2S1 (eukaryotic translation initiation factor 2 subunit alpha)
- RPS6 (ribosomal protein S6)
- GAR1 (GAR1 ribonucleoprotein)
- HNRNPK (heterogeneous nuclear ribonucleoprotein K)
- BRCC3 (BRCA1/BRCA2-containing complex subunit 3)
- PCMT1 (protein-L-isoaspartate (D-aspartate) O-methyltransferase)
- H1-6 (H1.6 linker histone, cluster member)
- CDC5L (cell division cycle 5 like)
- SNRPA1 (small nuclear ribonucleoprotein polypeptide A')
- EXOSC6 (exosome component 6)
- RBM28 (RNA binding motif protein 28)
- EXOC8 (exocyst complex component 8)
- UBA52 (ubiquitin A-52 residue ribosomal protein fusion product 1)
- GPATCH1 (G-patch domain containing 1)
- TUBB4B (tubulin beta 4B class IVb)
- RPS3 (ribosomal protein S3)
- POLR1A (RNA polymerase I subunit A)
- RPS8 (ribosomal protein S8)
- RBBP7 (RB binding protein 7, chromatin remodeling factor)
- EEF1A1 (eukaryotic translation elongation factor 1 alpha 1)
- TUBB6 (tubulin beta 6 class V)
- RFC4 (replication factor C subunit 4)
- POLR1E (RNA polymerase I subunit E)
- EXOSC9 (exosome component 9)
- METTL3 (methyltransferase 3, N6-adenosine-methyltransferase complex catalytic subunit)
- WTAP (WT1 associated protein)
- HSPA1B (heat shock protein family A (Hsp70) member 1B)
- RPL13 (ribosomal protein L13)
- EXOC7 (exocyst complex component 7)
- HSP90AA1 (heat shock protein 90 alpha family class A member 1)
- YWHAG (tyrosine 3-monooxygenase/tryptophan 5-monooxygenase activation protein gamma)
- HSPA6 (heat shock protein family A (Hsp70) member 6)
- KARS1 (lysyl-tRNA synthetase 1)
- TOP2A (DNA topoisomerase II alpha)
- HSPA5 (heat shock protein family A (Hsp70) member 5)
- RPS3A (ribosomal protein S3A)
- RUVBL2 (RuvB like AAA ATPase 2)
- PGAM5 (PGAM family member 5, mitochondrial serine/threonine protein phosphatase)
- MAD1L1 (mitotic arrest deficient 1 like 1)
- LYZ (lysozyme)
- TOP2B (DNA topoisomerase II beta)
- NPM1 (nucleophosmin 1)
- POLDIP3 (DNA polymerase delta interacting protein 3)
- VAC14 (VAC14 component of PIKFYVE complex)
- COMTD1 (catechol-O-methyltransferase domain containing 1)
- HNRNPU (heterogeneous nuclear ribonucleoprotein U)
- HSPB1 (heat shock protein family B (small) member 1)
- DCD (dermcidin)
- MYH9 (myosin heavy chain 9)
- TUBA3E (tubulin alpha 3e)
- ABRAXAS1 (abraxas 1, BRCA1 A complex subunit)
- BABAM1 (BRISC and BRCA1 A complex member 1)
- LMNB2 (lamin B2)
- RPL21 (ribosomal protein L21)
- ACTG1 (actin gamma 1)
- POLR2E (RNA polymerase II, I and III subunit E)
- BARD1 (BRCA1 associated RING domain 1)
- RPL10A (ribosomal protein L10a)
- CCT4 (chaperonin containing TCP1 subunit 4)
- RPL11 (ribosomal protein L11)
- EPRS1 (glutamyl-prolyl-tRNA synthetase 1)
- MKI67 (marker of proliferation Ki-67)
- RPL7 (ribosomal protein L7)
- H1-2 (H1.2 linker histone, cluster member)
- NAT10 (N-acetyltransferase 10)
- NUCLEOLIN (nucleolin multifunctional protein)
- MDC1 (mediator of DNA damage checkpoint 1)
- SMARCE1 (SWI/SNF related BAF chromatin remodeling complex subunit E1)
- KNL1 (kinetochore scaffold 1)
- NVL (nuclear VCP like)
- METTL14 (methyltransferase 14, N6-adenosine-methyltransferase non-catalytic subunit)
- ABRAXAS2 (abraxas 2, BRISC complex subunit)
- HSP90B1 (heat shock protein 90 beta family member 1)
- EEF1A2 (eukaryotic translation elongation factor 1 alpha 2)
- EXOSC4 (exosome component 4)
- DDX17 (DEAD-box helicase 17)
- MATR3 (matrin 3)
- EBNA1BP2 (EBNA1 binding protein 2)
- PCBP3 (poly(rC) binding protein 3)
- MTREX (Mtr4 exosome RNA helicase)
- HSP90AB1 (heat shock protein 90 alpha family class B member 1)
- TKTL1 (transketolase like 1)
- HSPA2 (heat shock protein family A (Hsp70) member 2)
- TCOF1 (treacle ribosome biogenesis factor 1)
- PCBP1 (poly(rC) binding protein 1)
- ANKIB1 (ankyrin repeat and IBR domain containing 1)
- RPL10 (ribosomal protein L10)
- SYN3 (synapsin III)
- TUBB (tubulin beta class I)
- POLR1G (RNA polymerase I subunit G)
- RPS4X (ribosomal protein S4 X-linked)
- HSPA8 (heat shock protein family A (Hsp70) member 8)
- ALYREF (Aly/REF export factor)
- EXOSC1 (exosome component 1)
- C4B (complement C4B (Chido/Rodgers blood group))
- TUBA1C (tubulin alpha 1c)
- TUBB2A (tubulin beta 2A class IIa)

Gene list: BL6077 (METTL3)
